# glutamate-cysteine ligase activity

Organism: Sus scrofa
Source: Gene Ontology annotations
Aspect: molecular function
Evidence codes: IBA biological aspect of ancestor; IEA electronic annotation

Catalysis of the reaction: L-cysteine + L-glutamate + ATP = L-gamma-glutamyl-L-cysteine + ADP + 2 H+ + phosphate.

Genes annotated directly (1):
- GCLC (glutamate-cysteine ligase catalytic subunit): enables, IEA; IBA

Identifier: GO:0004357
Parent terms: is a acid-amino acid ligase activity
